Transcription factor: HB40 (AT4G36740) (part 5 of 6)
Species: Arabidopsis thaliana
Database: AGRIS AtRegNet

DAP-seq targets, PMID 27203113, continued:
AT5G38010, AT5G38020, AT5G38030, AT5G38040, AT5G38050, AT5G38060, AT5G38090, AT5G38100, AT5G38130, AT5G38160, AT5G38170, AT5G38180, AT5G38192, AT5G38195, AT5G38197, AT5G38200, AT5G38210, AT5G38220, AT5G38230, AT5G38240, AT5G38260, AT5G38285, AT5G38310, AT5G38340, AT5G38344,
AT5G38350, AT5G38383, AT5G38400, AT5G38440, AT5G38500, AT5G38550, AT5G38600, AT5G38610, AT5G38690, AT5G38700, AT5G38710, AT5G38760, AT5G38790, AT5G38810, AT5G38830, AT5G38895, AT5G38900, AT5G38905, AT5G38910, AT5G38920, AT5G38940, AT5G38950, AT5G38960, AT5G38975, AT5G38980,
AT5G38990, AT5G39000, AT5G39010, AT5G39020, AT5G39090, AT5G39110, AT5G39220, AT5G39230, AT5G39240, AT5G39245, AT5G39330, AT5G39365, AT5G39380, AT5G39390, AT5G39470, AT5G39471, AT5G39473, AT5G39480, AT5G39490, AT5G39520, AT5G39540, AT5G39570, AT5G39600, AT5G39630, AT5G39640,
AT5G39670, AT5G39730, AT5G39861, AT5G39910, AT5G39960, AT5G39970, AT5G39990, AT5G40000, AT5G40020, AT5G40030, AT5G40040, AT5G40080, AT5G40110, AT5G40130, AT5G40140, AT5G40150, AT5G40270, AT5G40310, AT5G40320, AT5G40450, AT5G40460, AT5G40470, AT5G40510, AT5G40570, AT5G40595,
AT5G40605, AT5G40620, AT5G40630, AT5G40690, AT5G40720, AT5G40790, AT5G40800, AT5G40810, AT5G40830, AT5G40860, AT5G40900, AT5G41050, AT5G41100, AT5G41109, AT5G41120, AT5G41130, AT5G41180, AT5G41190, AT5G41265, AT5G41280, AT5G41310, AT5G41350, AT5G41380, AT5G41390, AT5G41401,
AT5G41420, AT5G41440, AT5G41450, AT5G41470, AT5G41580, AT5G41605, AT5G41614, AT5G41630, AT5G41660, AT5G41670, AT5G41720, AT5G41761, AT5G41774, AT5G41810, AT5G41870, AT5G41890, AT5G41900, AT5G41980, AT5G42000, AT5G42010, AT5G42070, AT5G42140, AT5G42146, AT5G42150, AT5G42200,
AT5G42203, AT5G42210, AT5G42220, AT5G42223, AT5G42232, AT5G42280, AT5G42320, AT5G42370, AT5G42410, AT5G42420, AT5G42430, AT5G42440, AT5G42460, AT5G42500, AT5G42504, AT5G42510, AT5G42530, AT5G42560, AT5G42591, AT5G42610, AT5G42635, AT5G42640, AT5G42645, AT5G42660, AT5G42680,
AT5G42690, AT5G42700, AT5G42720, AT5G42740, AT5G42760, AT5G42825, AT5G42840, AT5G42850, AT5G42910, AT5G42930, AT5G42950, AT5G43030, AT5G43040, AT5G43065, AT5G43066, AT5G43120, AT5G43150, AT5G43180, AT5G43211, AT5G43260, AT5G43403, AT5G43405, AT5G43410, AT5G43415, AT5G43420,
AT5G43460, AT5G43520, AT5G43540, AT5G43640, AT5G43670, AT5G43680, AT5G43695, AT5G43710, AT5G43730, AT5G43740, AT5G43745, AT5G43755, AT5G43770, AT5G43790, AT5G43800, AT5G43830, AT5G43870, AT5G43910, AT5G43930, AT5G44010, AT5G44020, AT5G44040, AT5G44050, AT5G44060, AT5G44065,
AT5G44080, AT5G44150, AT5G44170, AT5G44220, AT5G44250, AT5G44255, AT5G44300, AT5G44350, AT5G44360, AT5G44375, AT5G44390, AT5G44400, AT5G44410, AT5G44417, AT5G44440, AT5G44470, AT5G44520, AT5G44530, AT5G44555, AT5G44565, AT5G44568, AT5G44570, AT5G44572, AT5G44574, AT5G44578,
AT5G44580, AT5G44582, AT5G44585, AT5G44590, AT5G44660, AT5G44680, AT5G44690, AT5G44770, AT5G44820, AT5G44830, AT5G44840, AT5G44850, AT5G44860, AT5G44894, AT5G44900, AT5G44910, AT5G44990, AT5G45030, AT5G45085, AT5G45095, AT5G45120, AT5G45170, AT5G45200, AT5G45210, AT5G45230,
AT5G45240, AT5G45275, AT5G45276, AT5G45280, AT5G45290, AT5G45310, AT5G45320, AT5G45350, AT5G45470, AT5G45475, AT5G45480, AT5G45500, AT5G45510, AT5G45530, AT5G45560, AT5G45580, AT5G45595, AT5G45630, AT5G45640, AT5G45650, AT5G45660, AT5G45670, AT5G45720, AT5G45730, AT5G45780,
AT5G45790, AT5G45840, AT5G45850, AT5G45880, AT5G45910, AT5G45920, AT5G45950, AT5G45960, AT5G45973, AT5G45990, AT5G46000, AT5G46010, AT5G46025, AT5G46030, AT5G46060, AT5G46070, AT5G46080, AT5G46100, AT5G46115, AT5G46120, AT5G46160, AT5G46170, AT5G46190, AT5G46195, AT5G46220,
AT5G46295, AT5G46310, AT5G46320, AT5G46325, AT5G46490, AT5G46530, AT5G46580, AT5G46595, AT5G46600, AT5G46610, AT5G46630, AT5G46645, AT5G46680, AT5G46710, AT5G46720, AT5G46730, AT5G46770, AT5G46780, AT5G46871, AT5G46873, AT5G46874, AT5G46890, AT5G46900, AT5G46910, AT5G46930,
AT5G46950, AT5G46960, AT5G47000, AT5G47020, AT5G47030, AT5G47050, AT5G47060, AT5G47090, AT5G47150, AT5G47180, AT5G47225, AT5G47229, AT5G47250, AT5G47290, AT5G47310, AT5G47330, AT5G47390, AT5G47435, AT5G47445, AT5G47480, AT5G47530, AT5G47540, AT5G47550, AT5G47590, AT5G47620,
AT5G47920, AT5G47928, AT5G47940, AT5G47950, AT5G47970, AT5G47980, AT5G48020, AT5G48050, AT5G48110, AT5G48175, AT5G48210, AT5G48290, AT5G48360, AT5G48370, AT5G48412, AT5G48420, AT5G48460, AT5G48465, AT5G48470, AT5G48480, AT5G48490, AT5G48500, AT5G48510, AT5G48550, AT5G48560,
AT5G48570, AT5G48595, AT5G48610, AT5G48657, AT5G48675, AT5G48700, AT5G48710, AT5G48730, AT5G48800, AT5G48830, AT5G48860, AT5G48900, AT5G49000, AT5G49040, AT5G49090, AT5G49110, AT5G49120, AT5G49138, AT5G49140, AT5G49170, AT5G49250, AT5G49260, AT5G49280, AT5G49320, AT5G49334,
AT5G49370, AT5G49390, AT5G49410, AT5G49448, AT5G49525, AT5G49610, AT5G49665, AT5G49680, AT5G49700, AT5G49710, AT5G49760, AT5G49780, AT5G49790, AT5G49800, AT5G49850, AT5G49860, AT5G49870, AT5G49900, AT5G49950, AT5G49990, AT5G50000, AT5G50010, AT5G50011, AT5G50012, AT5G50020,
AT5G50050, AT5G50115, AT5G50120, AT5G50130, AT5G50150, AT5G50170, AT5G50175, AT5G50220, AT5G50270, AT5G50290, AT5G50310, AT5G50315, AT5G50335, AT5G50350, AT5G50361, AT5G50450, AT5G50460, AT5G50760, AT5G50801, AT5G50805, AT5G50830, AT5G50840, AT5G50860, AT5G50910, AT5G50915,
AT5G51055, AT5G51080, AT5G51105, AT5G51130, AT5G51140, AT5G51180, AT5G51195, AT5G51250, AT5G51260, AT5G51310, AT5G51320, AT5G51340, AT5G51380, AT5G51410, AT5G51470, AT5G51490, AT5G51500, AT5G51520, AT5G51560, AT5G51580, AT5G51590, AT5G51650, AT5G51670, AT5G51730, AT5G51740,
AT5G51770, AT5G51780, AT5G51790, AT5G51800, AT5G51812, AT5G51845, AT5G51880, AT5G51900, AT5G51910, AT5G52020, AT5G52030, AT5G52050, AT5G52055, AT5G52065, AT5G52130, AT5G52140, AT5G52150, AT5G52160, AT5G52220, AT5G52270, AT5G52280, AT5G52330, AT5G52380, AT5G52390, AT5G52420,
AT5G52430, AT5G52450, AT5G52490, AT5G52495, AT5G52500, AT5G52530, AT5G52605, AT5G52650, AT5G52670, AT5G52690, AT5G52700, AT5G52720, AT5G52730, AT5G52740, AT5G52760, AT5G52770, AT5G52780, AT5G52820, AT5G52840, AT5G52882, AT5G52890, AT5G52901, AT5G52990, AT5G53010, AT5G53020,
AT5G53030, AT5G53050, AT5G53100, AT5G53110, AT5G53140, AT5G53144, AT5G53205, AT5G53220, AT5G53320, AT5G53380, AT5G53410, AT5G53420, AT5G53480, AT5G53486, AT5G53487, AT5G53490, AT5G53500, AT5G53540, AT5G53570, AT5G53592, AT5G53680, AT5G53720, AT5G53730, AT5G53740, AT5G53742,
AT5G53770, AT5G53775, AT5G53780, AT5G53790, AT5G53800, AT5G53815, AT5G53840, AT5G53900, AT5G53940, AT5G53960, AT5G53990, AT5G54010, AT5G54020, AT5G54130, AT5G54145, AT5G54148, AT5G54200, AT5G54215, AT5G54220, AT5G54240, AT5G54300, AT5G54340, AT5G54350, AT5G54360, AT5G54375,
AT5G54400, AT5G54480, AT5G54520, AT5G54530, AT5G54540, AT5G54560, AT5G54585, AT5G54630, AT5G54661, AT5G54700, AT5G54760, AT5G54780, AT5G54790, AT5G54830, AT5G54870, AT5G54920, AT5G54980, AT5G55010, AT5G55040, AT5G55050, AT5G55070, AT5G55125, AT5G55131, AT5G55135, AT5G55140,
AT5G55150, AT5G55180, AT5G55270, AT5G55340, AT5G55350, AT5G55410, AT5G55440, AT5G55460, AT5G55505, AT5G55530, AT5G55550, AT5G55560, AT5G55565, AT5G55580, AT5G55620, AT5G55640, AT5G55650, AT5G55660, AT5G55720, AT5G55770, AT5G55780, AT5G55856, AT5G55870, AT5G55893, AT5G55896,
AT5G55900, AT5G55960, AT5G55970, AT5G56040, AT5G56050, AT5G56060, AT5G56075, AT5G56200, AT5G56240, AT5G56310, AT5G56325, AT5G56367, AT5G56368, AT5G56390, AT5G56460, AT5G56480, AT5G56520, AT5G56560, AT5G56670, AT5G56770, AT5G56830, AT5G56840, AT5G56850, AT5G56865, AT5G56890,
AT5G56900, AT5G56960, AT5G56975, AT5G56980, AT5G56990, AT5G57000, AT5G57010, AT5G57040, AT5G57060, AT5G57070, AT5G57120, AT5G57123, AT5G57130, AT5G57150, AT5G57210, AT5G57330, AT5G57340, AT5G57345, AT5G57391, AT5G57400, AT5G57410, AT5G57460, AT5G57480, AT5G57500, AT5G57510,
AT5G57565, AT5G57567, AT5G57610, AT5G57625, AT5G57655, AT5G57670, AT5G57700, AT5G57710, AT5G57720, AT5G57750, AT5G57785, AT5G57790, AT5G57830, AT5G57970, AT5G58150, AT5G58200, AT5G58300, AT5G58330, AT5G58370, AT5G58375, AT5G58390, AT5G58400, AT5G58410, AT5G58412, AT5G58420,
AT5G58510, AT5G58530, AT5G58595, AT5G58620, AT5G58660, AT5G58680, AT5G58720, AT5G58784, AT5G58790, AT5G58820, AT5G58830, AT5G58900, AT5G58920, AT5G59020, AT5G59050, AT5G59080, AT5G59100, AT5G59130, AT5G59350, AT5G59360, AT5G59410, AT5G59450, AT5G59460, AT5G59480, AT5G59490,
AT5G59530, AT5G59613, AT5G59650, AT5G59660, AT5G59680, AT5G59690, AT5G59732, AT5G59760, AT5G59770, AT5G59790, AT5G59845, AT5G59940, AT5G59960, AT5G59990, AT5G60000, AT5G60010, AT5G60022, AT5G60060, AT5G60090, AT5G60130, AT5G60160, AT5G60190, AT5G60310, AT5G60320, AT5G60370,
AT5G60380, AT5G60400, AT5G60460, AT5G60548, AT5G60553, AT5G60580, AT5G60615, AT5G60670, AT5G60680, AT5G60700, AT5G60710, AT5G60720, AT5G60750, AT5G60760, AT5G60840, AT5G60966, AT5G60978, AT5G60980, AT5G61090, AT5G61120, AT5G61140, AT5G61170, AT5G61190, AT5G61240, AT5G61280,
AT5G61290, AT5G61300, AT5G61340, AT5G61345, AT5G61370, AT5G61412, AT5G61450, AT5G61490, AT5G61510, AT5G61560, AT5G61570, AT5G61590, AT5G61605, AT5G61660, AT5G61670, AT5G61710, AT5G61750, AT5G61800, AT5G61880, AT5G61890, AT5G61970, AT5G61990, AT5G61997, AT5G62110, AT5G62130,
AT5G62280, AT5G62290, AT5G62340, AT5G62350, AT5G62360, AT5G62370, AT5G62400, AT5G62420, AT5G62440, AT5G62460, AT5G62560, AT5G62570, AT5G62580, AT5G62610, AT5G62620, AT5G62623, AT5G62660, AT5G62710, AT5G62720, AT5G62730, AT5G62750, AT5G62760, AT5G62770, AT5G62780, AT5G62820,
AT5G62890, AT5G62900, AT5G62930, AT5G62950, AT5G62960, AT5G63065, AT5G63070, AT5G63080, AT5G63085, AT5G63087, AT5G63100, AT5G63120, AT5G63130, AT5G63135, AT5G63145, AT5G63180, AT5G63190, AT5G63220, AT5G63225, AT5G63240, AT5G63250, AT5G63260, AT5G63280, AT5G63350, AT5G63370,
AT5G63410, AT5G63520, AT5G63550, AT5G63640, AT5G63690, AT5G63710, AT5G63740, AT5G63820, AT5G63905, AT5G63930, AT5G63940, AT5G63941, AT5G63960, AT5G63990, AT5G64030, AT5G64100, AT5G64110, AT5G64120, AT5G64250, AT5G64320, AT5G64341, AT5G64342, AT5G64343, AT5G64380, AT5G64420,
AT5G64430, AT5G64450, AT5G64550, AT5G64552, AT5G64590, AT5G64640, AT5G64650, AT5G64680, AT5G64690, AT5G64710, AT5G64735, AT5G64790, AT5G64816, AT5G64820, AT5G64980, AT5G65040, AT5G65130, AT5G65166, AT5G65180, AT5G65207, AT5G65250, AT5G65300, AT5G65305, AT5G65340, AT5G65360,
AT5G65370, AT5G65400, AT5G65440, AT5G65470, AT5G65480, AT5G65590, AT5G65600, AT5G65615, AT5G65620, AT5G65650, AT5G65660, AT5G65676, AT5G65860, AT5G65880, AT5G65900, AT5G65910, AT5G65925, AT5G66050, AT5G66070, AT5G66260, AT5G66310, AT5G66390, AT5G66420, AT5G66430, AT5G66440,
AT5G66550, AT5G66560, AT5G66567, AT5G66580, AT5G66590, AT5G66607, AT5G66650, AT5G66710, AT5G66720, AT5G66740, AT5G66770, AT5G66800, AT5G66815, AT5G66816, AT5G66817, AT5G66820, AT5G66860, AT5G66890, AT5G66910, AT5G66940, AT5G66950, AT5G66960, AT5G66970, AT5G66980, AT5G66985,
AT5G67020, AT5G67050, AT5G67130, AT5G67220, AT5G67245, AT5G67290, AT5G67350, AT5G67385, AT5G67390, AT5G67411, AT5G67430, AT5G67455, AT5G67460, AT5G67490, AT5G67540, AT5G67550, AT5G67610, AT5MAT, ATA1, ATA27, ATAF2, ATARCA, ATATH8, ATB BETA, ATBETAFRUCT4,
ATC, ATCAD4, AtCDC48B, ATCHR12, ATCHX1, ATCHX7, ATCOAE, ATCRT1, ATCS, ATCSA-1, ATCSLA09, ATCSLA15, ATCSLB05, ATCTH, ATDOF4.2, ATE1, ATE2F2, ATERDJ2A, ATG12A, ATG18D, ATG18H, ATG6, ATG8B, ATG8C, ATG8E,
ATG8F, ATG8H, ATGA2OX1, ATGA2OX3, ATGLR1.2, ATH1, ATH9, ATHB13, AtHB23, ATHXK4, ATI1, AtIPCS1, AtIPCS2, ATJ6, ATK3, ATK4, ATL15, ATL2, ATL3, ATL4, ATL4H, ATL5, ATL63, ATL8, ATM,
ATM1, ATM2, ATMAP65-6, ATMDAR2, ATML1, ATMPK8, ATMRK1, ATMS1, AtMT4b, AtMYB103, ATN1, ATNTT2, AtNug2, ATO, ATOBGM, ATOEP16-2, ATOZI1, ATP5, ATPC1, ATPD, ATPI4K ALPHA, ATPMEPCRB, AtPOT1a, AtPOT1b, ATPP2-B3,
ATPUP20, ATPXG2, ATR2, ATRER1A, ATRER1C1, ATRX, AtRZ-1b, ATS, ATS1, ATS2, ATS3, AtS40-3, ATSDI1, AtSec20, ATSIK, ATSK12, ATSPO11-1, ATSPS4F, ATSRL1, ATTPPA, ATX1, ATXR2, ATXR6, AUD1, AUF1,
AUF2, AUG4, AUL1, AUR1, AUR2, AUX1, AVA-P1, AVA-P2, AVA-P4, AVP1, AXR3, AXS1, AXS2, AZG1, AZG2, AZI1, B ALPHA, B160, B70, B73, BAG1, BAG2, BAG3, BAG4, BAG5,
BAK1, BAM1, BAM2, BAM3, BAM4, BAM5, BAM7, BAP1, BAP2, BARS1, BAS, BAS1, BASL, BAT1, BBD1, BBM, BBX12, BBX14, BBX15, BBX18, BBX21, BBX27, BBX28, BBX30, BBX31,
BBX8, BCA3, BCA4, BCAT-2, BCAT3, BCAT4, BCCP2, BCP1, BDG1, BEE2, BEE3, BEH3, BEH4, BEL1, BEL10, BEN1, BES1, BETA-VPE, BFT, BG1, BG3, BG5, BGAL1, BGAL12, BGAL14,
BGAL15, BGAL16, BGAL17, BGAL2, BGAL4, BGAL5, BGAL7, BGAL8, BGLU1, BGLU10, BGLU16, BGLU18, BGLU19, BGLU21, BGLU22, BGLU24, BGLU25, BGLU27, BGLU28, BGLU29, BGLU31, BGLU32, BGLU33, BGLU34, BGLU36,
BGLU40, BGLU44, BGLU45, BGLU46, BGLU47, BGLU5, BGLU8, BGLU9, bHLH071, bHLH093, BHLH100, BHLH101, bHLH115, BHLH32, bHLH34, BHLH92, BI1, BIL4, BIM1, BIM2, BIN2, BIO1, BIOF, BIP1, BIP3,
BIR1, BKI1, BLH1, BLH11, BLH2, BLH3, BLH4, BLH5, BLH7, BLH8, BLI, BLOS2, BME3, BMY3, BNQ2, BNQ3, BOB1, BON1, BON3, BOP1, BOP2, BOR1, BPA1, BPC3, BPC6,
BPEp, BPS1, BR6OX1, BR6OX2, BRC1, BRCC36A, BRD4, BRG1, BRG2, BRG3, BRH1, BRI1, BRK1, BRL1, BRL2, BRL3, BRS1, BRU6, BRX, BRX-LIKE3, BRXL1, BRXL4, BS1, BSK1, BSK11,
BSK2, BSK5, BSK6, BSL3, BSM, BSMT1, BST1, BSU1, BT1, BT4, BTF3, BTI3, BTS, BUD2, BUG22, BXL1, BXL2, bZIP, bZIP1, BZIP17, bZIP19, bZIP2, bZIP23, BZIP27, bZIP3,
BZIP34, bZIP4, bZIP44, bZIP48, bZIP5, bZIP58, bZIP6, BZIP60, BZIP61, bZIP7, bZIP70, bZIP75, BZIP9, BZO1, c-NAD-MDH3, C/VIF1, C/VIF2, C4H, CA1, CA2, CAB2, CAB3, CAC2, CAD1, CAD5,
CAD6, CAD9, CAF1, CAF1a, CAF1b, CAK4, CAL, CALS1, CALS5, CAM1, CAM2, CAM3, CAM5, CAM7, CAM8, CAM9, CAMBP25, Cand1, CAND1, Cand2, Cand3, Cand6, Cand7, Cand8, CARB,
CASP1, CASP2, CASP3, CASP4, CASP5, CAT2, CAT3, CAT4, CAT6, CAT7, CAX1, CAX2, CAX3, CAX4, CAX5, CAX7, CAX9, CB5-C, CB5-D, CBF1, CBF2, CBL1, CBL10, CBL2, CBL5,
CBL7, CBL8, CBL9, CBP60G, CBR, CBSX5, CBSX6, CCB3, CCC1, CCD7, CCD8, CcdA, CCH, CCL, CCP2, CCP3, CCR1, CCR2, CCR3, CCT, CDC2, CDC20.2, CDC48B, CDC6, CDF1,
CDF3, CDG1, CDKB1;2, CDKC;1, CDKD1;1, CDL1, CDPK19, CDT1B, CEF, CEP1, CEP2, CEP3, CER1, CER10, CER2, CER3, CER4, CES, CES101, CESA1, CESA10, CESA2, CESA5, CESA6, CGA1,
CH1, CHAL, CHIA, ChiC, CHIP, ChlAKR, CHLM, CHR11, CHR23, CHR34, CHR38, CHR4, CHR40, CHR8, CHUP1, CHX10, CHX11, CHX12, CHX15, CHX16, CHX17, CHX2, CHX21, CHX23, CHX25,
CHX27, CHX3, CHX9, CIA2, CIB1, CIB22, cICDH, CID10, CID11, CID12, CID13, CID3, CID6, CID9, CINV1, CINV2, CIP1, CIP111, CIP4.1, CIP7, CIPK1, CIPK12, CIPK15, CIPK16, CIPK17,
CIPK19, CIPK20, CIPK21, CIPK22, CIPK23, CIPK25, CIPK26, CIPK3, CIPK4, CIPK5, CIPK7, CIPK8, CIPK9, CK1, CKA2, CKA3, CKI1, ckl10, CKL13, CKL2, CKL6, ckl7, CKX1, CKX2, CKX3,
CKX5, CKX7, CLA1, CLC-A, CLC-B, CLC-C, CLC-D, CLE1, CLE10, CLE12, CLE14, CLE16, CLE17, CLE18, CLE19, CLE2, CLE20, CLE21, CLE26, CLE27, CLE4, CLE40, CLE41, CLE43, CLE44,
CLE45, CLE5, CLE6, CLE7, CLH1, CLL1, CLL2, CLPR4, CLT3, CLUB, CLV3, CM3, CML11, CML23, CML30, CML37, CML41, CMPG1, CMT1, CMT2, CNBT1, CNGC1, CNGC10, CNGC12, CNGC15,
CNGC17, CNGC18, CNGC3, CNGC4, CNGC6, CNGC7, CNGC9, CNX5, CNX7, COB, COBL2, COBL6, COBL7, COI1, COL4, COL5, COL9, COPT1, COPT2, COPT3, COPT4, COPT5, COR27, COR314-TM2, COR413-PM1,
COR413-PM2, COR47, CORI3, COV1, CP1, CP12-3, CPC, CPD, CPI1, CPK16, CPK20, CPK21, CPK26, CPK27, CPK29, CPK30, CPK33, CPK4, CPK6, CPK9, CPL3, CPR1, CPR5, CPSF100, CPSF160,
CPT, CPUORF47, CPZ, CR88, CRA1, CRC, CRCK1, CRCK2, CRCK3, CRF1, CRF10, CRF11, CRF2, CRF3, CRF4, CRF7, CRK1, CRK10, CRK14, CRK16, CRK20, CRK22, CRK24, CRK25, CRK3,
CRK34, CRK36, CRK37, CRK4, CRK41, CRK42, CRLK1, CRN, CRR2, CRR28, CRT3, CRTISO, CRU2, CRU3, CRY1, CSD2, CSI1, CSLA02, CSLA03, CSLA11, CSLA14, CSLB01, CSLB02, CSLB03, CSLB04,
CSLB06, CSLC04, CSLC12, CSLC5, CSLC6, CSLD2, CSLD3, CSLE1, CSLG1, CSLG2, CSLG3, CSN5A, CSN5B, CSR1, CST, CSTF77, CSY1, CSY5, CTC1, CTEXP, CTF2B, CTR1, CuAO1, CUC1, CUC2,
CUC3, CUL4, CVL1, CVP2, CW14, CW7, CW9, CWINV2, cwINV4, CWINV5, cwINV6, CWLP, CXE16, CXE17, CXE20, CXE5, CXIP2, CYC3B, CYCA1;1, CYCA2;1, CYCA2;3, CYCA3;3, CYCA3;4, CYCB1;3, CYCB1;4,
CYCB2;1, CYCB2;3, CYCD1;1, CYCD2;1, CYCD3;1, CYCD4;1, CYCD4;2, CYCD5;1, CYCD6;1, CYCD7;1, CYCH;1, CYCJ18, CYCP3;2, CYCP4;1, CYCP4;2, CYCP4;3, CYCT1;1, CYN, CYP38, CYP5, CYP51G1, CYP51G2, CYP702A3, CYP702A4P, CYP702A6,
CYP702A7P, CYP705A1, CYP705A12, CYP705A13, CYP705A19, CYP705A2, CYP705A20, CYP705A21, CYP705A22, CYP705A23, CYP705A24, CYP705A3, CYP705A30, CYP705A33, CYP705A4, CYP705A5, CYP705A9, CYP706A1, CYP706A2, CYP706A4, CYP706A5, CYP706A7, CYP707A1, CYP707A2, CYP707A3,
CYP708A2, CYP708A3, CYP709B1, CYP71, CYP710A1, CYP710A2, CYP710A3, CYP710A4, CYP711A1, CYP714A1, CYP715A1, CYP716A1, CYP716A2, CYP718, CYP71A12, CYP71A14, CYP71A15, CYP71A16, CYP71A19, CYP71A20, CYP71A21, CYP71A24, CYP71A25, CYP71A27, CYP71B11,
CYP71B12, CYP71B13, CYP71B14, CYP71B16, CYP71B18, CYP71B19, CYP71B2, CYP71B20, CYP71B21, CYP71B22, CYP71B26, CYP71B27, CYP71B30P, CYP71B32, CYP71B33, CYP71B34, CYP71B36, CYP71B37, CYP71B38, CYP71B4, CYP71B5, CYP71B6, CYP71B7, CYP724A1, CYP72A14,
CYP72A9, CYP72C1, CYP735A1, CYP735A2, CYP76C2, CYP76C3, CYP76C4, CYP76C7, CYP76G1, CYP77A4, CYP77B1, CYP78A10, CYP78A5, CYP78A6, CYP78A7, CYP78A8, CYP78A9, CYP79A4P, CYP79B2, CYP79B3, CYP79C1, CYP79C2, CYP79F1, CYP81D11, CYP81D3,
CYP81D6, CYP81D7, CYP81F4, CYP82C3, CYP82C4, CYP82F1, CYP82G1, CYP83B1, CYP84A4, CYP86A1, CYP86A7, CYP86C1, CYP86C2, CYP87A2, CYP89A2, CYP89A6, CYP90D1, CYP91A2, CYP94B1, CYP94B2, CYP94C1, CYP94D2, CYP96A1, CYP96A13, CYP96A15,
CYP96A2, CYP96A3, CYP96A4, CYP96A5, CYP96A8, CYP96A9, CYP97A3, CYP98A3, CYS2, CYSB, CYSC1, CYSD2, CYT1, CYTC-1, CYTC-2, CZF1, D-CDES, D27, D6PK, D6PKL1, DA1, DAA1, DABB1, DAD1, DAG1,
DAG2, DAR2, DAR4, DAR6, DAR7, DAU1, DAYSLEEPER, DAZ1, DAZ2, DBP1, DCF, DCL1, DCL3, DCL4, DCP5, DCP5-L, DD18, DDB1B, DDF1, ddf2, DEAR2, DEAR3, DEG1, DEG12, DEG15,
DEG16, DEG2, DEG3, DEG8, DEG9, DEK1, DELTA-TIP, DEP, DER1, DER2.1, DES-1-LIKE, DES1, DET1, DEX1, DFL1, DGAT3, DGD2, DGK2, DGK3, DGK4, DGK7, DGL, DGL1, DGR2, DHDPS1,
DHDPS2, DHNAT2, DI21, DIM1B, DIN2, DIN4, DIP2, DIR1, DIR6, DIS1, DIS2, DIT2.1, DL1C, DL1D, DLAH, DME, DML1, DML2, DML3, DMP1, DMR6, DMS11, DMS3, DND1, DNF,
DNMT2, DOF1, DOF2, DOF2.4, DOF4.3, DOF4.7, DOF6, DOG1, DOGT1, DOT4, DOT5, DOX1, DPA, DPA4, DPB2, DPBF2, DPD1, DPE1, DPMS1, DRB2, DRD1, DREB1A, DREB26, DRH1, DRIP2,
DRM1, DRM2, DRNL, DRP3A, DRP5A, DRT100, DRT112, DSEL, DUF 10, DUF6, DUF7, DUO3, DUR, DUR3, DVL21, DWA3, DWF1, DWF4, DWF5, DXPS1, DXR, DYL1, E1 ALPHA, E12A11, E2F1,
E2F3, EB1B, EBF1, EBF2, EBS, EC1.1, ECA2, ECA3, ECH2, ECHID, ECP63, ECR1, ECS1, ECT3, ECT6, ECT8, ECT9, EDA11, EDA12, EDA2, EDA24, EDA25, EDA3, EDA31, EDA32,
EDA35, EDA36, EDA39, EDA40, EDA5, EDA6, EDD1, EDM2, EDS16, EDS5, EER4, EFS, EGL3, EHD1, EHD2, EIF2, EIF2 GAMMA, EIF3C, EIF3E, EIF4A-2, EIF4G, eIF6A, eIF6B, eIFiso4G2, EIL2,
EIL3, EIN2, EIR1, ELF3, ELF4, ELF4-L2, ELF4-L3, ELF4-L4, ELF5A-1, ELF5A-3, ELF7, ELF8, ELI3-1, ELIP1, ELP, ELP1, emb1067, EMB1135, emb1138, emb1187, emb1211, EMB1241, EMB140, emb1441, EMB1444,
emb1507, emb1579, EMB1873, EMB1895, emb1967, emb1997, EMB2001, emb2076, emb2171, emb2204, EMB2247, EMB2271, EMB2279, EMB2296, emb2394, emb2410, EMB2423, EMB25, EMB269, EMB2729, emb2738, emb2739, EMB2753, EMB2758, EMB2763,
EMB2768, EMB2770, EMB2771, EMB2773, EMB2788, EMB2794, EMB2813, EMB3006, EMB3011, EMB3108, EMB3114, EMB3129, EMB3135, EMB3136, EMB3142, EMB3147, EMB976, EMF1, EML1, EML4, EMS1, ENDO3, ENDO4, ENODL1, ENODL12,
ENODL14, ENODL16, ENODL18, ENODL2, ENODL20, ENODL21, ENODL4, ENODL8, ENODL9, ENP, ENT4, ENT6, ENT7, EOL1, EP1, EPC1, EPF1, EPF2, EPS1, ERCC1, ERD10, ERD2, ERD2B, ERD3, ERD4,
ERD5, ERD6, ERD9, ERDL6, ERF-1, ERF1, ERF1-1, ERF104, ERF11, ERF14, ERF15, ERF2, ERF3, ERF38, ERF4, ERF53, ERF6, ERF71, ERF8, ERL1, ERMO2, ERO2, Erv1, ESC, ESE2,
ESE3, ESK1, ESL1, ESM1, ESP, ESP3, ESP4, ESR1, ETC2, ETFQO, ETO1, ETR1, ETR2, ETT, EX2, EXGT-A3, EXL2, EXL3, EXL4, EXL5, EXL6, EXL7, EXLB1, EXO70A1, EXO70C2,
EXO70D1, EXO70D2, EXO70E1, EXO70G1, EXO70H1, EXO70H2, EXO70H5, EXO70H7, EXO70H8, EXP26, EXP3, EXPA1, EXPA10, EXPA11, EXPA12, EXPA14, EXPA15, EXPA16, EXPA17, EXPA18, EXPA20, EXPA22, EXPA24, EXPA25, EXPA4,
EXPA5, EXPA6, EXPA7, EXPA8, EXPA9, EXPB1, EXPB3, EXPB4, EXT11, EXT12, EXT3, EXT4, F3H, F8H, FAAH, FAB1A, FAB1B, FAB1C, FAC1, FACE2, FAD3, FAD6, FAD7, FAF1, FAF2,
FAF3, FAF4, FAH1, FAH2, FAMT, FANCM, FAP2, FAR1, FAR4, FAR5, FAR7, FAR8, FAS1, FAS2, FAS4, FaTA, FBA5, FBA8, FBH1, FBH2, FBH3, FBH4, FBL17, FBR12, FBS1,
FBS2, FBS3, FBS4, FCA, FD, FD1, FD3, FdC2, FDH, FED A, FEI1, FEY, Fh5, FHY1, FIB2, FIE, FIM1, FIO1, FIP1, FIP2, FIS1B, FKBP12, FKBP13, FKBP15-1, FKBP53,
FKD1, FKF1, FLA1, FLA11, FLA12, FLA13, FLA14, FLA15, FLA16, FLA18, FLA2, FLA3, FLA5, FLA7, FLA9, FLC, FLK, FLP, FLP1, FLR1, FLS2, FLS3, FLS4, FLS5, FMA,
FMO GS-OX1, FMO GS-OX2, FMO GS-OX3, FMO GS-OX4, FMO GS-OX5, FMO1, FNR1, FOLB2, FOLB3, FOLK, FOP1, FP3, FPF1, FQR1, FRA1, FRA8, FRB1, FRD3, FRI, FRK1, FRO1, FRO2, FRO5, FRO6, FRO7,
FRO8, FRS10, FRS12, FRS3, FRS8, FRU, FRUCT5, FSD1, FSD2, FT, FTIP1, FTM1, FTRA1, FTRA2, FTSH1, FTSH11, ftsh3, ftsh7, FTSZ2-1, FUC95A, FUM2, FUS12, FUS3, FUS6, FUS9,
FUT10, FUT11, FUT12, FUT13, FUT4, FUT5, FUT6, FWA, G-TMT, G18E, G18F, G3Pp1, G6PD3, G6PD5, G6PD6, GA1, GA20OX1, GA20OX2, GA20OX3, GA20OX4, GA2OX2, GA2OX4, GA2OX6, GA2OX7, GA2OX8,
GA3OX1, GA3OX2, GA3OX3, GAD, GAD2, GAD3, GAE3, GAE5, GAE6, GalAK, GALK, GALS1, GALS2, GALS3, GAMMA CA1, GAMMA-TIP, GAMT1, GAMT2, GAPB, GAPC2, GASA1, GASA2, GASA4, GASA5, GASA6,
GATA1, GATA11, GATA12, GATA13, GATA14, GATA16, GATA19, GATA2, GATA20, GATA23, GATA26, GATA27, GATA29, GATA3, GATA5, GATA6, GATA9, GATB, GATL10, GATL2, GATL3, GATL6, GATL7, GAUT11, GAUT12,
GAUT14, GAUT15, GAUT7, GBF1, GBF6, GBSS1, GC4, GCL1, GCP4, GCR1, GCS1, GCT, GDAP1, GDH1, GDH3, GDI1, GDI2, GDU2, GDU3, GDU4, GDU5, GDU6, GEA6, GEM, GER1,
GEX1, GFA2, GGH1, GGH2, GGP1, GGP3, GGPS3, GGPS4, GGPS6, GGR, GGT1, GH3.1, GH3.17, GH9A1, GH9A4, GH9B1, GH9B10, GH9B12, GH9B13, GH9B15, GH9B16, GH9B17, GH9B18, GH9B5, GH9B6,
GH9B9, GH9C1, GH9C2, GH9C3, GHS1, GID1A, GID1B, GID1C, GIF3, GIK, GIL1, GILT, GIP2, GIS, GL2, GL22, GL3, GLC, GlcNAc1pUT1, GlcNAc1pUT2, GLDP1, GLIP1, GLIP2, GLIP3, GLIP5,
GLK2, GLL22, GLN1.3, GLP4, GLP5, GLP6, GLP7, GLP9, GLR1.1, GLR2, GLR2.1, GLR2.3, GLR2.4, GLR2.6, GLR2.7, GLR2.8, GLR2.9, GLR3.4, GLR3.5, GLR3.6, GLR5, GLT1, GLTP1, GLTP2, GLTP3,
GLU2, GLUR2, GLX2-4, GLY3, GLYI4, GLYI7, GLYI8, GLYR1, GME, GMI1, GN, GNC, GNL1, GNL2, GolS1, GolS10, GolS2, GolS3, GolS4, GolS6, GolS7, GONST2, GONST3, GONST4, GORK,
GOS12, GP ALPHA 1, GPAT1, GPAT3, GPAT4, GPAT6, GPAT9, GPDHp, GPK1, GPRI1, GPS1, GPT1, GPX1, GR-RBP1, GR-RBP2, GR1, GRF11, GRF2, GRF3, GRF4, GRF5, GRF6, GRF8, GRH1, GRI,
GRIK2, GRL, GRP-3, GRP16, GRP17, GRP18, GRP19, GRP2, GRP23, GRP3S, GRP5, GRV2, GRX480, GrxC5, GRXS17, GS2, GSH1, GSK1, GSL03, GSL04, GSL05, GSL09, GSL1, GSL10, GSL12,
GSO1, GSR 1, GSR2, GSTF10, GSTF11, GSTF14, GSTF3, GSTF4, GSTF5, GSTF6, GSTF9, GSTU11, GSTU12, GSTU15, GSTU16, GSTU18, GSTU19, GSTU23, GSTU25, GSTU26, GSTU27, GSTU28, GSTU3, GSTU4, GSTU6,
GSTU8, GSTU9, GSTZ2, GT18, GT2, GT72B1, GTE2, GTE7, GTF2H2, GTG1, GTG2, GTL1, GTR1, GTR2, GulLO2, GulLO3, GulLO4, GulLO5, GulLO7, GUN1, GUS3, GUT15, GXMT1, GYRB2, H2AXA,
HA1, HA2, HA3, HA4, HA5, HA7, HA8, HA9, HAB2, HAC1, HAC2, HAC4, HAC5, HAF01, HAG1, HAI3, HAK5, HAM1, HAM3, HAM4, HAP13, HAP6, HAP8, Haspin, HAT1,
HAT14, HAT2, HAT22, HAT3, HAT9, HB-1, HB-12, HB-2, HB-3, HB-7, HB-8, HB1, HB16, HB17, HB18, HB2, HB21, HB22, HB23, HB24, HB25, HB26, HB27, HB28, HB30
